integrin alphav-beta8 complex (GO:0034686)
Mus musculus, miEAA, GO Annotations indirect mature

microRNAs (15):
- mmu-miR-1190
- mmu-miR-15a-5p
- mmu-miR-15b-5p
- mmu-miR-16-5p
- mmu-miR-17-5p
- mmu-miR-1906
- mmu-miR-1907
- mmu-miR-195a-5p
- mmu-miR-1968-5p
- mmu-miR-214-3p
- mmu-miR-322-5p
- mmu-miR-497a-5p
- mmu-miR-758-3p
- mmu-miR-761
- mmu-miR-883a-5p
